# all-trans-retinol dehydrogenase (NAD+) activity

Organism: Rattus norvegicus
Source: Gene Ontology annotations
Aspect: molecular function
Evidence codes: EXP inferred from experiment; IBA biological aspect of ancestor; IDA direct assay; IEA electronic annotation; IMP mutant phenotype; ISO sequence orthology; ISS sequence or structural similarity

Catalysis of the reaction: all-trans-retinol--[retinol-binding protein] + NAD+ = all-trans-retinal--[retinol-binding protein] + H+ + NADH. Recognizes the substrate both in free form and when bound to cellular-retinol-binding-protein (CRBP1), but has higher affinity for the bound form.

Genes annotated directly (19):
- Dhrs9 (dehydrogenase/reductase 9): enables, IMP PMID:12390888; IEA; ISS; IBA; 1 more
- Rdh8 (retinol dehydrogenase 8): enables, IBA; IEA; ISO
- Akr1c3 (aldo-keto reductase family 1, member C3): enables, ISO
- Sdr9c7 (short chain dehydrogenase/reductase family 9C, member 7): enables, ISO
- Hsd17b6 (hydroxysteroid (17-beta) dehydrogenase 6): enables, IEA; ISS; IBA; ISO
- Adh7 (alcohol dehydrogenase 7 (class IV), mu or sigma polypeptide): enables, IEA; ISS; IBA; ISO
- Adh1c (alcohol dehydrogenase 1C (class I), gamma polypeptide): enables, IDA PMID:2940107; IBA; IEA; ISO
- Adh6a (alcohol dehydrogenase 6A (class V)): enables, IBA
- Hsd17b13 (hydroxysteroid (17-beta) dehydrogenase 13): enables, IEA; ISS; ISO
- Rdh10 (retinol dehydrogenase 10): enables, IEA; ISO
- Adh4 (alcohol dehydrogenase 4 (class II), pi polypeptide): enables, EXP PMID:17279314; IEA; ISS; ISO
- Dhrs3 (dehydrogenase/reductase 3): enables, ISO
- Rdh12 (retinol dehydrogenase 12): enables, IEA; ISO
- Rdh5 (retinol dehydrogenase 5): enables, IEA; ISO
- Adh6 (alcohol dehydrogenase 6 (class V)): enables, IBA
- Dhrs7c (dehydrogenase/reductase 7C): enables, IEA; ISS; ISO
- Rdh16 (retinol dehydrogenase 16): enables, IDA PMID:7499345; IEA; ISS; IBA; 1 more
- Sdr16c5 (short chain dehydrogenase/reductase family 16C, member 5): enables, IBA; IEA; ISO
- Rdh7 (retinol dehydrogenase 7): enables, IEA; IBA

Shown not to apply (1):
- Akr1a1 (aldo-keto reductase family 1 member A1): enables, ISS; ISO

Identifier: GO:0004745
Parent terms: is a alcohol dehydrogenase (NAD+) activity
